Compound: LIOTHYRONINE SODIUM
Species: Homo sapiens
Database: DGIdb

Targets (10):
- THRA (thyroid hormone receptor alpha): agonist; ChEMBL
- POLB (DNA polymerase beta): DTC
- BAZ2B (bromodomain adjacent to zinc finger domain 2B): DTC
- NFE2L2 (NFE2 like bZIP transcription factor 2): DTC
- THRB (thyroid hormone receptor beta): agonist; ChEMBL
- ADAMTSL4-AS1 (ADAMTSL4 antisense RNA 1): DTC
- HPGD (15-hydroxyprostaglandin dehydrogenase): DTC
- GMNN (geminin DNA replication inhibitor): DTC
- BLM (BLM RecQ like helicase): DTC
- ALDH1A1 (aldehyde dehydrogenase 1 family member A1): DTC
